Organism: Homo sapiens
Source: GenCC gene-disease validity submissions

Genes (1):
- NDUFAF3 (NADH:ubiquinone oxidoreductase complex assembly factor 3): moderate (autosomal recessive, Ambry Genetics); strong (autosomal recessive, Labcorp Genetics (formerly Invitae)) PMID:19463981 PMID:26425749; strong (autosomal recessive, PanelApp Australia) PMID:19463981 PMID:27986404

Disease: mitochondrial complex I deficiency, nuclear type 18
Identifier: MONDO:0032623
